abnormal aorta smooth muscle morphology
Mus musculus, Mouse Genome Informatics, Mammalian Phenotype annotations of single-gene genotypes

any structural anomaly of the nonstriated, involuntary muscle tissue located in the wall of the aorta

Identifier: MP:0009865
Parent terms: is a abnormal vascular smooth muscle morphology; is a abnormal aorta tunica media morphology

Genes whose perturbation gives this phenotype (14):
- Idua (iduronidase, alpha-L): Idua<tm1Efn>/Idua<tm1Efn> PMID:15979918
- Col3a1 (collagen, type III, alpha 1): Col3a1<m1Lsmi>/Col3a1<+> PMID:21071432
- Gulo (gulonolactone (L-) oxidase): Gulo<tm1Mae>/Gulo<tm1Mae> PMID:10639167
- S1pr1 (sphingosine-1-phosphate receptor 1): S1pr1<tm1Rlp>/S1pr1<tm1Rlp> PMID:22975327
- Lox (lysyl oxidase): Lox<tm1Ikh>/Lox<tm1Ikh> PMID:12473682; Lox<tm1Soin>/Lox<tm1Soin> PMID:12417550
- Lmna (lamin A): Lmna<tm12Lgf>/Lmna<tm12Lgf> PMID:26999604
- Abcc9 (ATP-binding cassette, sub-family C member 9): Abcc9<em3Nich>/Abcc9<em3Nich> PMID:33529173
- Plod1 (procollagen-lysine, 2-oxoglutarate 5-dioxygenase 1): Plod1<tm1Soin>/Plod1<tm1Soin> PMID:17197443
- Efemp2 (epidermal growth factor-containing fibulin-like extracellular matrix protein 2): Efemp2<tm1Dgen>/Efemp2<tm1Dgen> PMID:16478991; Efemp2<tm1.1Chu>/Efemp2<tm1.1Chu> PMID:26178373
- Mgp (matrix Gla protein): Mgp<tm1Kry>/Mgp<tm1Kry> PMID:9052783
- Pdgfb (platelet derived growth factor subunit B): Pdgfb<tm1Cbet>/Pdgfb<tm1Cbet> PMID:7958863
- Mirc32: Mirc32<tm1Gcon>/Mirc32<tm1Gcon> PMID:19816508
- Ramp2 (receptor (calcitonin) activity modifying protein 2): Ramp2<tm1Kmca>/Ramp2<tm1Kmca> PMID:18097475
- Thsd4 (thrombospondin, type I, domain containing 4): Thsd4<tm1.2Lysa>/Thsd4<+> PMID:32855533
